Methylergonovine maleate
Homo sapiens, DSigDB

Evidence: approved drug, PubChem bioassay activity

Targets (2):
- HTR2B (5-hydroxytryptamine receptor 2B)
- DRD1 (dopamine receptor D1)
